Disease: cardiofaciocutaneous syndrome 2
Species: Mus musculus
Database: Alliance of Genome Resources disease annotations
Description: A cardiofaciocutaneous syndrome that has material basis in heterozygous mutation in the KRAS gene on chromosome 12p12.1.
Identifier: DOID:0111461
Synonyms: CFC2
Parent terms: is a autosomal dominant disease; is a cardiofaciocutaneous syndrome
Evidence codes: IEA electronic annotation

Associated genes (1):
- Kras (Kras proto-oncogene, GTPase): implicated via orthology, IEA based on KRAS (Hsa)
